# GAGUGUG

Organism: Sus scrofa
Source: miEAA, miRBase Seed family mature

microRNAs (1):
ssc-miR-574-5p
